# EBF4 (EBF transcription factor 4)

Organism: Homo sapiens
Source: ChEA3 tissue library, other lower GI
Content: genes co-expressed with the factor in samples of this tissue

Co-expressed genes (300):
RAB3IL1, PTMS, P3H3, ISLR, STMN3, NRXN2, EFEMP2, NUMBL, MAGED4B, RAB34, EFS, AP2A1, GYPC, IGFBP2, OSBPL5, TAFA5, NDN, PTH1R, MEIS3, DTX1, EMP3, CDIP1, HIC1, TGFB1I1, OLFML3,
PCDHGC3, SERPINF1, NXN, PPP1R14A, TBX2, BOK, FBLN7, CDK4, PALM, RBP1, ADISSP, ANKRD13B, KCTD17, APBB1, SLC2A8, MARVELD1, BMP1, PDLIM4, SMARCD3, PLAC9, BRF2, WNT4, HAND2, COPZ2, ZNF703,
PLPP1, RTL8C, F10, GNL1, RARRES2, LY6E, AHDC1, RAMP1, CPZ, ADAMTS7, COX7A1, PDE4A, CDKN2C, SAMD11, IFI27L2, HOXA10, APOD, TMEM256-PLSCR3, PTN, C1QTNF1, CCDC85B, SYNGR1, TRIP6, SNHG32, CMTM3,
SYDE1, OAF, SOX12, FXYD1, RP11-231P20.6, EVA1B, GPX7, SELENOM, SRRM3, ADRA2C, CCDC28B, CD248, KIF26A, NAB2, TSPAN9, FBXO17, MAPK12, MXD4, SMARCB1, FGD1, SIX5, MAP7D3, CARD9, PCED1A, APOE,
RARG, CTSF, CAVIN3, CDC42EP2, PDLIM2, TSPAN4, LAMC3, THY1, SNX21, BIN1, FKBP11, PRKACA, ATP1B2, SNAP47, CLEC11A, NFATC4, CDC42EP1, HAAO, LRPAP1, STRA6, PEMT, PCBP4, MMP17, CENPO, LRP3,
LIMD2, GPC1, APEX1, NCDN, SERPINH1, PRAF2, RTL5, TP53, LINC02572, PACSIN3, NRM, GPR153, HSPA12B, NCKAP5L, TMEM198B, OSR2, HOXD11, PNMA6A, GSTM5, RPL10, FAM53B, PRSS21, APOC1, DBN1, GLIPR2,
TCEAL4, C1QTNF5, CUEDC2, ELFN1, A1BG, CHST14, SEC61B, NAT14, NOC2L, IFFO1, SLC24A3, AEBP1, RPS8, PLCD1, DDAH2, SMO, ECM1, TCEA2, CALHM2, ST6GALNAC4, CCS, PRMT1, IFITM1, GALNT17, SSBP4,
LHPP, FZD2, CACNB3, REM1, CNPY4, RASL12, TCEAL3, FKBP7, PPP5C, NR2F1, FXYD6, FXYD5, SNAPC2, FAH, ZNF580, EEFSEC, RRAS, MAD2L2, RTN2, NACAD, RPS15A, MFGE8, MAGED2, TAB1, NRSN2,
PDLIM7, DAXX, MRGPRF, TOP1MT, SHISA4, ECSIT, B4GALNT4, POLD2, USP11, WDR46, DLG4, HCFC1R1, PLPPR2, PRCC, TUBG2, GP1BB, TEAD2, CLEC3B, UROD, MYC, IFITM3, NT5C3B, GPSM1, ROR2, OBSL1,
TMEM59L, NSMF, AIP, CD99, SCARA3, VEGFB, DCTD, RPS19, RNH1, ZNF385A, CYP21A2, FABP5, MXRA8, TNFSF12, RPP25, RAB7B, RPL13A, ZNF581, KLHL22, YIF1A, ERI3, RNF25, EIF3F, S100A6, DOLK,
SLC26A10P, PLEKHA4, PKIG, NT5DC2, TCF7L2, P4HA2, IGFBP6, MAMSTR, NOTCH3, IMPDH2, IP6K2, HOXA6, SRM, FAHD2B, KCNAB3, CSDC2, KCNK4, ZNF362, NLGN2, S100A4, ARID5A, FNDC4, EFNB3, CORO6, SLC27A3,
CBX6, FOXL2, ABHD8, CZIB, DEXI, HHIPL1, BTBD19, STX5, IFITM2, PLD3, DCTN3, PROCR, CPXM1, TMEM204, SNX17, PHLDB1, AC027612.6, CPNE1, ASMTL, EPHB6, PCOLCE, PLTP, CNP, RPLP2, EMD
